Organism: Mus musculus
Source: miEAA, GO Annotations indirect mature

microRNAs (8):
- mmu-miR-425-5p
- mmu-miR-132-3p
- mmu-miR-9-5p
- mmu-miR-301b-3p
- mmu-miR-7b-5p
- mmu-miR-223-3p
- mmu-miR-146a-5p
- mmu-miR-136-5p

microRNA set: negative regulation of intracellular transport (GO:0032387)
